cellular response to high density lipoprotein particle stimulus
Homo sapiens, Gene Ontology annotations

Any process that results in a change in state or activity of a cell (in terms of movement, secretion, enzyme production, gene expression, etc.) as a result of a high density lipoprotein particle stimulus.

Identifier: GO:0071403
Synonyms: cellular response to high-density lipoprotein particle stimulus
Parent terms: is a cellular response to lipoprotein particle stimulus
Child terms with annotated genes: high density lipoprotein particle mediated signaling (1)
Aspect: biological process
Evidence codes: IDA direct assay; IEA electronic annotation

Genes annotated directly (3):
- ABCG1 (ATP binding cassette subfamily G member 1): involved in, IEA
- ABCG4 (ATP binding cassette subfamily G member 4): involved in, IEA
- ADAM17 (ADAM metallopeptidase domain 17): involved in, IDA PMID:17786981

Further genes annotated to more specific terms (1):
SCARB1
